MPS III D
Homo sapiens, DisGeNET, curated associations

UMLS: C0086650
Class: Disease or Syndrome

Associated genes (4):
- GNS (glucosamine (N-acetyl)-6-sulfatase): score 0.77; CTD, GENOMICS_ENGLAND, ORPHANET, UNIPROT; 6 papers
- NAGLU (N-acetyl-alpha-glucosaminidase): score 0.33; CTD; 0 papers
- SGSH (N-sulfoglucosamine sulfohydrolase): score 0.31; CTD; 0 papers
- HGSNAT (heparan-alpha-glucosaminide N-acetyltransferase): score 0.31; CTD; 0 papers
